Disease: Calvarial hyperostosis
Species: Homo sapiens
Database: DisGeNET, all sources
UMLS: C1863351
Class: Finding

Score 0.1 to 0.3 (10):
AKT1, COL1A1, HNRNPA1, HNRNPA2B1, IDUA, PRKAR1A, PTEN, VCP, SLC39A14, COX4I2
